Organism: Homo sapiens
Source: ChEA3 tissue library, osteoblast
Content: genes co-expressed with the factor in samples of this tissue

Co-expressed genes (300):
SMAD6 MYO10 PTHLH ID2 PTGR3 METRNL INSC SSBP3 SMARCA2 CRLF1 LRRC8C NAB2 PTGS1 STK35 LMO4 SAMD11 TSKS RXRA WNT9A KIF7 TICAM2 PLXNA2 ATOH8 RGS20 CD55
GABBR2 TUBGCP3 KIRREL3 PRELP ID1 PPP1R14C LHB LY6K BMP6 ISLR CAMKK1 IGFBP3 DUSP1 OR1J4 HTRA3 CTB-60B18.10 GPAM AKR7A3 EPHB1 ENKUR ITGA6 ELL2 TSHZ1 GSE1 OR1J2
SYTL3 CLMP IGSF9B IL33 TSKU POGLUT3 RAB40C LPCAT1 PENK C1QL3 POFUT4 TSC22D2 IL17RE RP11-903H12.5 KLF4 S100B GOLIM4 FGL2 PGF NDRG1 CTB-60B18.22 SLC16A2 NIM1K HAUS6P3 PAQR9
CGB3 PTER NDNF CTB-60B18.6 DCHS1 ESM1 FAM13A UBTF PDC MMP10 ANG ANPEP RAB40A GLYATL2 DOK5 GLIS3 RNF32 CREB5 CGB2 ZNF395 HSD3B7 DLK1 PCOLCE2 STXBP6 PFKFB3
TRERF1 DNASE1L3 RPL17P50 KLF3 AGPAT4 NTS SLCO4A1 B4GALT4 MMP19 KAT6A OFD1P5Y BIRC2 CLSTN1 MGAT5 IFNE MYO9B SLAMF9 CTDSP1 IFNWP19 SOCS2 KRT33B RPS12P26 ELFN2 TIMP3 NMNAT2
CA9 TREM1 ITPR1 RP11-441M10.1 AKR7A2P1 RP1-229K20.5 GLTP CARMIL2 B4GALT1 ISM2 F3 DLX4 KAZALD1 OLFM1 IL13RA2 BPNT2 TAF9B DIPK2A MKNK2P1 RET NPHP4 CH17-13I23.2 LCE3D TLE3 RP11-603B24.2
ST3GAL1 SPINT4 LCN1 TPBGL RP11-155G14.5 GFRA2 GPAT3 STAC2 MUC13 ADCY7 PARM1 MZB1 ERO1A KISS1R CFAP20DC KLF11 ERGIC1 PTPRH ERRFI1 CREG2 SLC6A4 HILPDA CTB-60B18.15 DLX3 NKAIN1
NTNG1 CD300A CDON LOX ABCB6 COL22A1 ULBP3 PCTP RAB42 PRDM1 FXYD5 CGB8 CDA NTF4 PODXL ERLIN1 PFKFB4 GLYATL1 IGLON5 LNPK PAICSP6 RFX2 TENT4A TFPI2 C10orf90
ADPRHL1 GPER1 KCNA7 CTB-60B18.17 RP11-618M23.1 MRGPRF CIDEB EFNA3 TENT5A XXBAC-BPG541D20.6 SERPINE1 XXBAC-BCX360G3.2 XXBAC-BPG554J19.2 MTND2P19 EIF4EP4 SLIT2 RP11-304F15.5 FLNC CIC XKR8 CHD1L NTF6G SERTAD3 LGI2 CAPN5
KLHL26 LINC03040 KCTD11 HLA-J PEG10 SMOC1 RHCG ANO7 EYA2 SIRPA GJC2 RP11-432I13.6 LXN COXFA4L2 SAMD1 RAB3B DUX4L16 FAM171A1 RASD2 RP11-474D14.2 GRB14 ID3 ICAM5 LLPHP1 RP11-686N4.1
TSPY2 DHRS9 ATG9B RPSAP52 FGFR3 ALK ALG9 ADTRP OR1Q1 AC008694.3 HLA-G ZP1 DUSP18 SLC2A13 MCHR1 KLF10 GALNT4 ASPH BTG1 SGCD CCDC184 NR1D1 GPR161 BMAL1 GUSB
LRRC10B GGT1 GADD45B NPTX1 ZNF474 ZCCHC14 GYS1 CPA6 CPNE5 TEK CCT6P4 CTCF GNRH1 RP11-491H9.4 CTD-2194F4.2 TMEM200B CMIP AARS1 ADAMTS20 SNX33 C2orf72 SDAD1P4 SLC5A3 SLCO3A1 ADAMTSL4

Transcription factor: SMAD9 (SMAD family member 9)
